# regulation of ATP metabolic process

Organism: Rattus norvegicus
Source: Gene Ontology annotations
Aspect: biological process
Evidence codes: IEA electronic annotation; ISO sequence orthology

Any process that modulates the frequency, rate or extent of ATP metabolic process.

Genes annotated directly (2):
- Dnm1l (dynamin 1-like): involved in, IEA; ISO
- Stat3 (signal transducer and activator of transcription 3): involved in, IEA

Further genes annotated to more specific terms (84):
Mir1a-1, Entpd1, Zbtb20, Fis1, Atp5if1, Slc4a1, Ier3, P2rx7, Antkmt, Pfkfb3, Ogt, Prkaa2, Prkn, Il4, Vcp, Prkaa1, Igf1, Ppara, Prxl2c, Sirt1, Pid1, Mtch2, Slc25a12, Sirt6, Insr,
Flcn, Prkag2, Tmsb4x, Pfkfb1, Src, Ddit4, Zbtb7a, Jmjd8, Bend3, Dnajc30, Eno1, App, Mir675, Git1, Myog, Prkag3, Fbp1, Ifng, Esrrb, Gpd1, Actn3, Arnt, Cbfa2t3, Hif1a, Tigar,
Map2k1, Ndufc2, Mlxipl, Trex1, Trim63, Htr2a, Tafazzin, Prkaca, Gck, Mir1, Atpsckmt, Parp1, Sphk2, Ppargc1a, Slc4a4, Prkag1, Psen1, Ppp2ca, Eif6, Ins2, Arl2, Adcy10, Hdac4, Tspo, Ep300,
Myc, Nupr1, Trem2, Ncor1, Mif, Hnf1a, Il3, Slc2a6, Uchl1

Identifier: GO:1903578
Synonyms: regulation of ATP metabolism
Parent terms: is a regulation of purine nucleotide metabolic process
Regulates: regulates ATP metabolic process
Child terms with annotated genes: regulation of glycolytic process (60); negative regulation of ATP metabolic process (31); positive regulation of ATP metabolic process (41); regulation of ATP biosynthetic process (25)
